Factor: ZNF41 (zinc finger protein 41)
Species: Homo sapiens
Database: ChIP-Atlas target genes
Method: ChIP-seq peaks within 1 kb of the transcription start site, averaged over public experiments; at most 1,000 genes are listed

Genes ranked by mean peak score (156):
SLC11A2, NDUFAB1, RIOK3, OPLAH, DNAJB4, BROX, AIDA, ZSCAN31, TCF7L2, WDR74, TSLIG1, RBBP4, ATXN7L1, ATP5F1E, SEC24C, CADPS, SIRT4, SLC16A9, NPAS4, SLC35B1, TBP, UBE3C, LSM10, CLPX, NAGLU,
TYW2, UTP11, TCERG1, LZTR1, C12orf57, STRIP1, UFD1, CDC45, PPIL2, FEM1A, TBX6, HTR5A, TRIP4, SEPTIN7, GAGE2C, GAGE2B, GAGE2A, NTPCR, G2E3, PPP6R3, ITPR1, NUP214, UBA5, MRPL40, HIRA,
H4C3, FMN1, POLDIP3, SCRIB, SUMO2, H1-2, PRAME, STK40, WSB1, WAS, MTRNR2L2, H2BC4, H2AC6, PANK4, ZBTB11, SAMD9L, VPS29, RAD9B, SCAF8, SUCLG1, RBBP5, OR8G2P, TSPOAP1, IL1R1, PGP,
GTF2H4, SFT2D2, ADARB1, PPFIA4, GP1BB, LEMD2, IFRD2, EIF2D, HDAC5, MPND, GTF2IRD1, HEMK2, RBL1, SMDT1, RSPH3, CCDC124, XKR7, CYB5R4, MARCHF2, VDAC2, CCDC137, P4HB, CDK5RAP2, POLR2J3, H4C11,
DOLPP1, PDE4A, NAPEPLD, CASC3, POMK, IMPDH1, ACBD5, RIN3, ZNF529, RANBP2, SUMO3, TCAF2, ABCA3, IFT56, ZBTB35, ZC3H10, SYF2, HNRNPH1, TOP3B, TMED1, MRPL53, KHSRP, WHR1, DXO, IMPACT,
HIKESHI, SEC14L1, B3GALT4, TRMT2A, RANBP1, H2BC5, DFFA, TARBP2, SCAMP3, PAFAH2, SLC33A2, AKT2, RAD23A, NAT10, CWC25, BEST1, SF3A3, RIMBP3C, RIMBP3B, SYP, AFF4, THAP7, DYNC2I2, GFUS, NXF1,
NFE2L1, MRPS15, SUPV3L1, RNF130, ZNF391, SPG11
